# Abnormal circulating homocysteine concentration

Organism: Homo sapiens
Source: Human Phenotype Ontology gene annotations

Any deviation from the normal concentration of homocysteine in the blood circulation.

Genes with this phenotype in their diseases (1):
- AHCY (adenosylhomocysteinase): S-adenosylhomocysteine hydrolase deficiency (ORPHA:88618, very frequent)

Further genes annotated to more specific terms (16):
- ABCD4 (ATP binding cassette subfamily D member 4)
- CBLIF (cobalamin binding intrinsic factor)
- CBS (cystathionine beta-synthase)
- CD320 (CD320 molecule)
- HCFC1 (host cell factor C1)
- LMBRD1 (LMBR1 domain containing 1)
- MMACHC (metabolism of cobalamin associated C)
- MMADHC (metabolism of cobalamin associated D)
- MTHFD1 (methylenetetrahydrofolate dehydrogenase, cyclohydrolase and formyltetrahydrofolate synthetase 1)
- MTHFR (methylenetetrahydrofolate reductase)
- MTR (5-methyltetrahydrofolate-homocysteine methyltransferase)
- MTRR (5-methyltetrahydrofolate-homocysteine methyltransferase reductase)
- NFE2L2 (NFE2 like bZIP transcription factor 2)
- PRDX1 (peroxiredoxin 1)
- SLC19A1 (solute carrier family 19 member 1)
- TCN2 (transcobalamin 2)

Identifier: HP:0010919
Synonyms: Abnormal homocysteine level
Parent terms: is a Abnormal circulating sulfur-containing amino acid concentration
Child terms with annotated genes: Hyperhomocystinemia (16); Hypohomocysteinemia (1)
